GO term: growth involved in heart morphogenesis
Species: Bos taurus
Database: Gene Ontology annotations
Description: Developmental growth that contributes to the shaping of the heart.
Identifier: GO:0003241
Parent terms: is a developmental growth involved in morphogenesis; part of heart morphogenesis; part of heart growth
Child terms with annotated genes: cardiac chamber ballooning (1); cardiac muscle tissue growth involved in heart morphogenesis (1)
Aspect: biological process
Evidence codes: IEA electronic annotation

Genes annotated directly (2):
- MESP1 (mesoderm posterior bHLH transcription factor 1): involved in, IEA
- NOTCH1 (notch receptor 1): involved in, IEA

Further genes annotated to more specific terms (2):
- S1PR1 (sphingosine-1-phosphate receptor 1)
- ADPRHL1 (ADP-ribosylhydrolase like 1)
